GTP 3',8'-cyclase activity
Drosophila melanogaster, Gene Ontology annotations

Catalysis of the reaction: GTP=(8S)-3',8-cyclo-7,8-dihydroguanosine 5'-triphosphate.

Identifier: GO:0061798
Parent terms: is a carbon-carbon lyase activity
Aspect: molecular function
Evidence codes: IBA biological aspect of ancestor; IEA electronic annotation; ISS sequence or structural similarity

Genes annotated directly (1):
- Mocs1 (Molybdenum cofactor synthesis 1): enables, IEA; ISS; ISS (part of Mo-molybdopterin cofactor biosynthetic process); IBA
